NEPHROTIC SYNDROME
Homo sapiens, Enrichr library ClinVar 2025

Set type: genes associated with a disease
Resource: https://www.ncbi.nlm.nih.gov/clinvar/

Genes (45):
AGXT ALMS1 ANLN ARHGDIA AVIL AXDND1 CDK20 CLCN5 COL4A3 COL4A4 COL4A5 COQ8B DAAM2 DGKE EMP2 FAT1 ITGB4 KANK2 KANK4 KIRREL1 LAMA5 LMNB2 LMX1B MAGI2 NOS1AP
NPHS1 NPHS2 NUP107 NUP133 NUP160 NUP205 NUP85 NUP93 OSGEP PLCE1 PODXL PTPRU SGPL1 SMARCAL1 TBC1D8B TNS2 TRPC6 TTC21B WDR73 WT1
